# hemochromatosis type 3

Organism: Mus musculus
Source: Alliance of Genome Resources disease annotations
Evidence codes: IEA electronic annotation; TAS traceable author statement

A hemochromatosis that has material basis in homozygous or compound heterozygous mutation in the TFR2 gene on chromosome 7q22.

Associated genes (1):
- Tfr2 (transferrin receptor 2): implicated, TAS (Tfr2<tm1.1Anro>) PMID:20179178; TAS (Tfr2<tm1Slu>) PMID:12134060 | implicated via orthology, IEA based on TFR2 (Hsa), Tfr2 (Rno), tfr2 (Dre)

Identifier: DOID:0111030
Synonyms: Hemochromatosis due to defect in transferrin receptor 2; hereditary hemochromatosis type 3; HFE3; TFR2-RELATED CONDITION; TFR2-related hemochromatosis
Parent terms: is a hemochromatosis
